GO term: regulation of G1/S transition of mitotic cell cycle
Species: Candida parapsilosis CDC317
Database: Gene Ontology annotations
Description: Any signaling pathway that modulates the activity of a cell cycle cyclin-dependent protein kinase to modulate the switch from G1 phase to S phase of the mitotic cell cycle.
Identifier: GO:2000045
Parent terms: is a regulation of mitotic cell cycle phase transition; is a regulation of cell cycle G1/S phase transition
Regulates: regulates G1/S transition of mitotic cell cycle
Child terms with annotated genes: positive regulation of G1/S transition of mitotic cell cycle (2); negative regulation of G1/S transition of mitotic cell cycle (4)
Aspect: biological process
Evidence codes: IEA electronic annotation

Genes annotated directly (2):
- CCN1 (Ccn1p): acts upstream of or within, IEA
- CLN3 (cyclin): acts upstream of or within, IEA

Further genes annotated to more specific terms (6):
CDC28, CDH1, GCN1, GCN2, PHO85, TOR1
